# UCH proteinases

Organism: Homo sapiens
Source: Harmonizome dataset Reactome Pathways 2024
Set type: pathway
Association: protein-pathway associations from curated pathways
Measurement: association by literature curation

Genes (82):
YY1, TGFBR2, RUVBL1, PSMB1, UCHL3, PSMA4, H2AC11, KDM1B, TFPT, H2AC20, PSMA7, H2AC6, PSMA2, H2AC1, SENP8, PSMA5, PSMD2, PSMD11, UCHL1, PSMC6, PSMD6, NFRKB, ACTR8, PSMB6, PSMB4,
PSMD1, ASXL2, NEDD8, ADRM1, SMAD7, H2AC21, PSMA1, SEM1, TGFB1, UBC, PSMD14, OGT, PSMC3, ACTL6A, PSMC4, MBD5, TGFBR1, PSMB3, UBB, ASXL1, INO80E, H2AC12, FOXK2, PSMB5, H2AC25,
PSMC1, PSMD7, FOXK1, MBD6, UCHL5, H2AC18, RPS27A, INO80C, INO80, ACTR5, H2AC14, INO80D, USP25, PSMB7, PSMA6, PSMB2, PSMD8, PSMC2, UBA52, PSMA3, H2AC4, PSMD13, INO80B, BARD1, BAP1,
ACTB, PSMD3, MCRS1, PSMC5, PSMD12, H2AC7, HCFC1

Link: https://reactome.org/PathwayBrowser/#/R-HSA-5689603
